Phenotype: abdominal 1 lateral pentascolopidial chordotonal organ lch5
Species: Drosophila melanogaster
Database: FlyBase phenotype annotations (phenotypic class, or the anatomical structure affected)
Description: Any abdominal lateral pentascolopidial chordotonal organ lch5 (FBbt:00002831) that is part of some abdominal segment 1 (FBbt:00000022).
Identifier: FBbt:00002832
Parent terms: is a abdominal lateral pentascolopidial chordotonal organ lch5; part of larval abdominal segment 1

Genes whose perturbation gives this phenotype (18):
- abd-A (abdominal A): abd-A<M1> PMID:1353440
- aos (argos): aos<257> PMID:8608867; aos<hs.PSa> PMID:8608867
- ato (atonal): ato<1> PMID:8917575
- btd (buttonhead): btd<XA> PMID:8892232; btd<XO> PMID:8892232; btd<XG> PMID:8892232
- drk (downstream of receptor kinase): drk<unspecified> PMID:9056779
- Egfr (Epidermal growth factor receptor): Egfr<f6> PMID:9056779
- gcm (glial cells missing): gcm<ΔP1> PMID:7553843
- hth (homothorax): hth<dtl-H321> PMID:8060613; hth<dtl-J186> PMID:8060613
- insc (inscuteable): insc<3> PMID:7615665
- lola (longitudinals lacking): lola<2B13> PMID:8050351; lola<5D2> PMID:8050351
- Nrg (Neuroglian): Nrg<l10> (heat sensitive) PMID:9058324
- pnt (pointed): pnt<07825Δ78> PMID:9056779
- Ras85D (Ras oncogene at 85D): Ras85D<e2F> PMID:9056779
- rho (rhomboid): rho<6> PMID:8608867; rho<6> PMID:9056779; rho<hs.PSt> PMID:9056779
- rib (ribbon): rib<1> PMID:9286684
- Sos (Son of sevenless): Sos<unspecified> PMID:9056779
- spi (spitz): spi<unspecified> PMID:9056779
- vvl (ventral veins lacking): vvl<H599> PMID:8060613; vvl<M638> PMID:8060613; vvl<H76> PMID:8060613
